Organism: Saccharomyces cerevisiae S288C
Source: Saccharomyces Genome Database phenotype annotations

Genes whose perturbation gives this phenotype (2):
- ASH1 (DNA-binding transcription repressor ASH1): overexpression, classical genetics PMID:8625409
- DPB11 (protein kinase activating protein DPB11): conditional, classical genetics, nocodazole-arrested G2 phase cells | permissive temperature , slow DSB repair kinetics and reduced switching efficiency PMID:21130053

Phenotype: mating type switching: decreased
Conversion of a cell of one mating type to a different mating type.
